PDS5B (Homo sapiens): relations recorded in MSigDB transcription factor motif sets

PDS5B has its expression controlled by E2F1; MAZ; SOX9; SP1; TFDP1; YY1.